Organism: Xenopus tropicalis
Source: Gene Ontology annotations
Aspect: biological process
Evidence codes: IBA biological aspect of ancestor

Genes annotated directly (2):
- acd (ACD shelterin complex subunit and telomerase recruitment factor): involved in, IBA
- terf2 (telomeric repeat binding factor 2): involved in, IBA

GO term: protein localization to chromosome, telomeric region
Any process in which a protein is transported to, or maintained at, the telomeric region of a chromosome.
Identifier: GO:0070198
Synonyms: protein localisation to chromosome, telomeric region; protein localization to telomere
Parent terms: is a protein localization to chromosome
